Organism: Homo sapiens
Source: Enrichr library lncHUB lncRNA Co-Expression
Set type: genes whose expression correlates most with the named gene across public RNA-seq samples
Resource: https://amp.pharm.mssm.edu/lnchub/

Genes (100):
RAD21 SMG8 KCNK6 SPOPL APPBP2 RAB19 AGR3 NHERF1 ADCY1 ZNF28 FUT8 FSIP1 FAM241A SIDT1 TBC1D23 EEIG1 STXBP4 ZNF92 NKAIN1 SLC4A7 DEFB123 TSPAN13 DNAJC12 GFRA1 IRS4
GLRA3 TOM1L1 AAR2 TTC39A ZBTB24 MAPKAPK2 PPM1D CST9 ADNP IFT122 SCUBE2 ZNF766 SULF2 DDX42 TEX2 MAGED2 GATA3 NFS1 RABEP1 ZNF701 RPN2 GPR148 VAV3 XBP1 MTCL2
PTRH2 ERGIC3 SLC35D4 KDM4B TANC2 PHF20 CLSTN2 IRX5 PRLR WWP1 SEC24D ANO1 MBOAT1 CELSR1 DCAF7 AMIGO2 KCTD6 METTL2A CACNG4 HID1 SH3BGRL ZNF468 EPS15L1 AARD LMX1B
C17orf58 CPNE1 CHCT1 CLTC PPM1J ZNF552 COG1 PREX1 TLK2 CSTL1 NOL11 EVL LRRC59 DEGS2 PSMD12 VCF1 SMARCD2 TBC1D9 SYTL2 PARD6B SLC39A11 RTN4RL1 CEP250 ESR1 KCNJ3

Gene set: LINC01522
